LINC00630
Homo sapiens, miEAA, NPInter mature

microRNAs (8):
- hsa-miR-106a-3p
- hsa-miR-155-3p
- hsa-miR-186-3p
- hsa-miR-365a-3p
- hsa-miR-365b-3p
- hsa-miR-409-5p
- hsa-miR-501-3p
- hsa-miR-502-5p
